Organism: Homo sapiens
Source: Gene Ontology annotations
Aspect: biological process
Evidence codes: IDA direct assay; IEA electronic annotation; ISS sequence or structural similarity

Genes annotated directly (3):
- PDGFRB (platelet derived growth factor receptor beta): involved in, ISS; IEA
- PDGFB (platelet derived growth factor subunit B): involved in, IDA PMID:19019919
- PDGFA (platelet derived growth factor subunit A): involved in, IDA PMID:19019919

GO term: positive regulation of metanephric mesenchymal cell migration by platelet-derived growth factor receptor-beta signaling pathway
Any process that increases the frequency, rate or extent of metanephric mesenchymal cell migration resulting from the platelet-derived growth factor receptor-beta signaling pathway.
Identifier: GO:0035793
Synonyms: positive regulation of metanephric mesenchymal cell migration by betaPDGF receptor signaling pathway; positive regulation of metanephric mesenchymal cell migration by PDGF receptor-beta signaling pathway; positive regulation of metanephric mesenchymal cell migration by PDGFR-beta signaling pathway; positive regulation of metanephric mesenchymal cell migration by platelet-derived growth factor receptor-beta signalling pathway
Parent terms: is a regulation of metanephric mesenchymal cell migration by platelet-derived growth factor receptor-beta signaling pathway; is a positive regulation of metanephric mesenchymal cell migration
